Organism: Sus scrofa
Source: TISSUES (Jensen lab), experiments channel; confidence from 1 to 5 (part 2 of 3)
Aspect: BrendaTissueOBO

Genes annotated directly: confidence 0, Array, continued:
FAM120B, SLC52A3, ERBB3, SH3GL2, HEXIM1, CEP104, EIF2AK3, HSPA14, PLXND1, FSCN1, E2F5, CFAP58, SLC19A2, PRSS57, ABHD11, SUGP2, PCMT1, HTR1E, CDH23, KLHDC2, TXNRD3, TRIB1, AKT2, UBTD1, PPP1R8,
OAZ2, ZRANB3, LIN7B, RNF135, PANK1, TMEM79, KCNU1, MYH7B, GSTA1, DPP10, EOGT, TRIM39, ZNF684, PCLO, NCKIPSD, ODF2L, SLC27A3, GRIN3A, LRRC4, ACSF2, STRADA, PIGV, CPSF4, LPCAT1, OLFML1,
TLL1, HMBS, SLC35B3, RABGAP1L, KIAA2012, TBCB, IFIT2, SAMD5, GAS6, TSEN34, PTPRC, GZMM, NUDT17, RPL17-C18orf32, NPTX1, PDIA2, TREM1, STK25, ANAPC5, TCF23, COX15, DBP, ZNG1, CHMP6, EXO5,
PPARA, EMC9, ASB13, RIMS2, IFNA1, CCAR2, ZNF697, MAP6, EAF2, ASNSD1, SLC25A28, EMC2, ARHGAP39, THYN1, AKIRIN2, DFFB, LOC100525476, SACK1G, APEX2, CDPF1, IMP4, SGTB, CLCF1, URM1, SKA3,
C5orf30, USP1, K7GRN6_PIG, COMMD8, LDLRAD3, RNF222, SPR, KCNJ2, CPNE5, C1GALT1, SLC18A2, PKD2L1, BOLA1, RHOD, HOXD8, LOC100156766, ANP32E, TRAPPC13, P2RY14, PROX2, TMEM40, ZDHHC15, CLK3, LOC100736569, NDFIP1,
KLHL41, DISP3, ZBTB37, SLA-DMB, IZUMO1R, LOC100152475, NDUFB4, SLFNL1, ORC5, SLC35F6, ARK2C, SLC75A1, WNK3, KLHDC4, ZSCAN31, VPS33A, SEC31B, PALMD, FLOT2, NRIP3, FLVCR1, TSSK4, TIPIN, CLDN18, ART1,
FJX1, PSAPL1, RCBTB2, ZNF239, SETDB1, ATAD2, ZC3H12D, DPF1, PLEKHM3, EHF, STC2, KLHL33, ssc-miR-365-3p, ARHGAP18, MIR181C, ARGLU1, TMEM192, NUDT1, GCC1, PAFAH1B3, NANOS1, RRM2, GPD2, RGR, GABRG2,
OPA1, ANKRD11, ATG9B, OR51F2, IL22RA1, HOXB2, POLR2H, TGM3, KIF3B, BEND4, K7GLM8_PIG, CHST11, CENPW, SOWAHB, HLTF, LOC100525318, F1S6W1_PIG, ST3GAL5, SERTAD1, TBC1D22B, LOC100512549, LAPTM5, TAF12, GANC, CATSPERG,
FOXI1, PRKD2, NEK1, ZNF711, ASB8, CCNQ, PPP6R2, HMX2, PPP1R14A, RBM41, CC2D1B, KIAA2013, VIPR2, CEACAM16, DNAH12, FKBP5, MRPS11, SLC35E2, AATF, PPRC1, ZNF146, ZNF674, C19orf12, FAM117A, ADAT1,
ADPRH, SMPD1, DTX3L, C1RL, PDC, PLD5, NOAZFP, LOC100515166, GPR183, NAA16, HID1, CCDC59, LCN10, POU3F4, ULK2, RNF138, MIR504, TFEB, MIR429, SLC26A2, CCNB1, LOC100522401, KLHDC8A, PPFIBP2, HSPA13,
GATC, OLIG1, TMEM237, APAF1, MSL1, DDX55, TUBB2B, ZSWIM9, POFUT2, FDPS, DTNBP1, PMM1, APPL2, LOC100628183, SLC39A11, FSD1L, LTBP2, MIR146B, CA5B, SEMA6A, RENBP, PRRG2, TMUB2, BTBD17, LRRC18,
AMBP, CITED4, POLR1B, LHX9, ALOX5, EID1, FDXACB1, ANGPTL7, EME1, CMTR1, PLEKHG5, NEMP2, SYMPK, NTF3, RASIP1, RAB13, HECTD3, ZNF521, LOC100621521, CADM4, NECTIN1, ACOX2, MARCHF8, MEGF11, ZIC3,
TDRD3, PPP1R13L, DNMT3B, DPF2, FAH, LIG4, LOC100524388, POLR3E, FCSK, EDEM2, GABRD, MRAP2, YKT6, PPEF1, HAND1, LOC100511340, LOC100511675, RP1L1, HOXC13, LOC100524873, ANKS3, UCK1, VSX2, DALRD3, A0A287BDN8_PIG,
EVI2B, SLC16A13, GRHPR, ADORA2A, GRAMD2A, CSF3, LOC106510297, ACACB, DCAF12, ENO3, GPR52, CD40LG, DUSP19, LOC100517129, PODN, KMO, RAB26, CDK1, LOC100737912, MRPL19, ADAP2, LOC100513362, CALCR, PCYOX1L, DCAKD,
IL12A, ABHD17C, MYLIP, OPRK1, NCKAP5, SEMA3G, SAE1, ARHGDIB, DLL4, FNTB, BHLHA9, ZNF512, BAG4, NKX6-1, RPS6KA2, SMCP, UNC80, POGLUT1, A0A286ZHX0_PIG, ZNF250, LOC100513800, PKNOX2, DNAJB3, ADCK5, SCML4,
CHRDL2, GOPC, TMEM203, CATSPER2, ERCC8, FAM78B, SEC14L5, LEMD2, PUS3, TIMM8B, ANKZF1, GMDS, TCF15, RALGPS1, CCM2, BIN3, TAF13, SPAG5, COLQ, TSPO, MIR411, C8A, SYDE2, UBE2B, GPATCH1,
ZWILCH, MIR505, SYNC, TRIM7, C8G, TRAT1, CRTC2, CD22, PRSS22, IFT54, KNDC1, TUBGCP2, ST6GALNAC4, FXYD2, EIF2AK1, MATN1, QRICH2, RDH14, BMP6, KIAA0754, OTC, HCRT, MRPS24, TPM4, IL15,
SOD2, PRKAG3, CSK, PFKFB4, PNO1, SYTL1, THAP4, SLC25A32, LOC100515784, SMARCD2, CCDC66, RPL26L1, NFKBIA, BRMS1L, IZUMO1, OTULIN, VILL, DYNC1LI1, FBXO7, NSUN2, ITIH4, UPRT, RPL22L1, SH3GL3, SIGLEC5,
TOPORS, CDC42EP4, PLEKHM2, CEP290, BMAL2, RANBP6, TMEM126B, LIMD2, CARD14, LOC100157508, CPNE4, TBCK, IL34, TMEM102, MIR34A, MIR205, CLPTM1L, INSIG1, NDUFAF2, IQSEC3, ARF3, ACADM, CAPRIN2, TBCE, ADK,
LOC100155759, FANCG, ZNF613, KCNG2, CBX1, PRR19, NEDD8, NECAP2, ALDH5A1, DCBLD1, STARD7, GRHL2, TAS2R9, LY6H, DDIT4L, LHX2, TMEM181, EMC8, CD2BP2, C20orf27, IGF2BP1, KRT25, LOC110255232, DARS2, MAIP1,
MTERF3, SLC36A1, SMS, WDR12, SPPL2A, LOC100739499, ORC3, MAMDC4, GABPB2, RGS1, MGRN1, CCDC61, A0A5G2QZE0_PIG, RCAN2, SNAP91, GDPD2, TMEM45B, LOXL1, TP53BP2, A0A5G2QZ01_PIG, VENTX, CDC14A, ADPRS, PRKAA2, BDKRB2,
CEP68, SETD9, VPS26C, DGKE, DNAAF5, HYKK, SLC2A7, TMEM230, YOD1, VPS54, SEPHS1, TGFB3, TNPO2, NR5A1, ZNF582, SOX13, FMN2, MACC1, UBE2QL1, TTI2, WASHC1, SGSM3, RBM15B, PLEKHS1, CFAP157,
GPT, EDA, SLC17A5, AURKB, ASB2, RBP1, CDON, F1S1H9_PIG, DRAXIN, CLCN5, ROR2, SGO2, AMIGO2, RBM4B, PSMA2, NAAA, MDGA1, NPTXR, CBLN4, NUP54, NAGA, WDR89, NEDD9, THAP3, PYROXD1,
GRM7, CLSPN, UBE2G2, TBC1D2, SLC2A11, DLST, PLEK2, PARP12, ZNF514, NUP35, SLC22A23, LOC100518052, QRFP, DHX40, MAP2K5, SKAP2, BCDIN3D, SUN1, UBXN2A, GCLC, TMEM158, MRPL43, SUSD3, MDK, RITA1,
CXorf38, SDCCAG8, SNUPN, BBLN, MIR100, MRPS2, F1RN91_PIG, ATP6V1D, RAB11FIP1, CCNG2, HAUS7, DENND2A, CTCFL, CCDC102A, THAP12, FGD5, DENR, SCCPDH, VDR, CCN4, TDP2, PSMD14, MFAP3L, AGMO, TLK2,
NDUFA1, IBSP, HOXB4, TLCD1, ZNF23, HOXA5, UNCX, CCDC17, NAA38, DNAJC2, CSNK1G1, TMEM100, C3H16orf96, LOC110255360, RNF40, THNSL2, LOC100522130, EIF3M, PRDX4, RHPN2, NSD1, CCDC88A, EDAR, SYTL5, BOLA3,
STARD10, CALHM2, INTS4, SLC13A4, GGNBP2, LOC100739490, MIR99B, ALDH1A3, CUL7, SPOCK2, DZIP1, ACVRL1, SLC4A3, WFIKKN2, GLI4, PTCD3, SLC24A4, LOC100625810, DNM1, LOC100514860, AMDHD1, ATP2B3, HMCES, KCNA3, STAB1,
ELK4, ATG4C, UTF1, LOC110255374, PFDN2, USP13, NDUFAF7, ARL10, CACNG6, GIMAP6, MICU3, SPACA4, PACSIN1, LSR, TRPC3, CRISP2, SLC25A40, PCP4L1, SLC34A2, YLPM1, ANKRD49, PAG1, RPUSD1, MME, MIB2,
SCAMP5, SSU72, KLHL1, IFT57, ETV3, RNF123, GPR153, DDAH1, ELMOD2, OSBP2, PFKFB2, MORC3, SYT9, SLC15A2, TIMM22, FRMD1, ANKH, PCK2, ZNF467, PHF8, GRIA4, VWA5A, IRAK2, TRIM62, PEX14,
VIPAS39, ZBTB35, PARD6B, TAF8, HAO2, LOC106506400, NENF, LOC100152873, FRMD8, CCNJ, LIPE, DCAF13, TMPRSS4, NMUR1, ALG5, MIR18B, GALNT18, MIR105-2, SLC26A1, MR1, IL15RA, NXT1, RBM19, B4GALNT1, RILPL2,
KLHL23, PEX13, ACYP1, KRT72, ARHGEF1, LSM11, CCDC92, PLAU, RBM42, HPS1, LOC110258855, SOAT1, FRMD4B, LMNB2, VAT1L, RAD51, CKMT1A, CMYA5, OXNAD1, PTH2R, SYCE2, MAP3K21, A0A287AP59_PIG, LEPROTL1, EVC,
C11orf53, PEX11A, LIN54, GJA9, SLC33A1, CELF6, KBTBD3, FBXL18, TBC1D17, ZAN, MASTL, LRRC24, PCGF1, NDP, F1SUX2_PIG, BICD1, PRDM5, HSPB9, CNNM4, DIS3L, EBF4, PTH1R, KCNC3, BCL11A, C14H8orf74,
FAM76B, NUB1, MASP1, TMEM178B, MAT2B, TESK2, RNF5, SCAND1, PEX6, INKA2, PHLDB2, SSRP1, MTERF1, ADAM10, PDP2, SCIN, CHDH, ZNF277, KIF17, LAMC2, USP54, LAMC3, RPL3, CALML5, MMGT1,
BBS4, SPHK1, ANKRD6, TRIM26, MED25, SEMA4C, NME3, JPH4, TTC27, TNS4, PHYKPL, STYX, TRPM6, DFFA, HENMT1, VPS52, CCDC24, HYPK, LIN37, LOC100523624, ARL11, SUV39H1, TSFM, MTOR, SLC22A15,
HOXB3, FAM114A2, C5orf15, FOLH1B, EEF2K, L2HGDH, ADNP2, ATP5ME, WDR62, RPS23, RIPOR2, WIPF3, STXBP5, LOC110258722, A0A5G2QGQ9_PIG, NAGLU, POLR1H, GTF2H3, NCKAP1L, MRPL20, ARHGEF7, WIPI1, TOMM40, GRK5, PAX5,
PDK4, UFM1, AMELX

Genes annotated directly: confidence 1, Array (4011):
A0A286ZS34_PIG, A0A286ZW56_PIG, A0A287AX26_PIG, A0A287B5Q2_PIG, A0A287B6P1_PIG, A0A5G2QDW9_PIG, A0A5G2QED1_PIG, A0A5G2QG23_PIG, A0A5G2QK97_PIG, A0A5G2R0P8_PIG, A0A5G2R693_PIG, A0A5G2R6Z1_PIG, A0A5G2R9S5_PIG, A0A5G2RBJ3_PIG, AAK1, AAMP, AAR2, AARS1, AASDH, ABAT, ABCA1, ABCA9, ABCB1, ABCB10, ABCB8,
ABCC1, ABCC5, ABCE1, ABCF3, ABCG2A, ABCG5, ABHD12, ABHD13, ABHD2, ABI1, ABI2, ABL1, ABR, ABRAXAS2, ABTB1, ABTB3, ACAA2, ACACA, ACADSB, ACADVL, ACAT2, ACBD3, ACE2, ACER2, ACER3,
ACIN1, ACKR2, ACKR3, ACLY, ACO1, ACO2, ACOT9, ACOX1, ACP1, ACP2, ACP5, ACSL1, ACSL3, ACSL4, ACSS1, ACSS3, ACTA1, ACTL6A, ACTN2, ACTR1B, ACTR3B, ACTR8, ACVR1, ACVR1B, ACVR2A,
ACVR2B, ACY1, ADAM12, ADAM22, ADAM28, ADAM9, ADAMDEC1, ADAMTS10, ADAMTS12, ADAMTS13, ADAMTS2, ADAMTS20, ADAMTS5, ADAMTS6, ADAMTS8, ADAMTS9, ADAMTSL4, ADCY1, ADCY5, ADCY6, ADCY9, ADCYAP1R1, ADD1, ADGB, ADGRB3,
ADGRF5, ADGRG1, ADGRG6, ADGRL1, ADGRL2, ADGRL3, ADGRL4, ADH5, ADIPOR2, ADO, ADORA1, ADRA2A, ADSL, AEBP2, AFDN, AFF2, AFF4, AFG2A, AFTPH, AGA, AGAP1, AGFG1, AGK, AGL, AGO1,
AGO2, AGO4, AGPAT3, AGPAT4, AGPAT5, AGPS, AGTR1, AHCTF1, AHCYL1, AHI1, AHNAK2, AHR, AHSG, AIF1, AIFM2, AIG1, AK4, AKAP11, AKAP12, AKIRIN1, AKR1B1, AKT3, AKTIP, ALDH18A1, ALDH1L2,
ALDH2, ALDH3A2, ALDH4A1, ALDH6A1, ALDH9A1, ALG3, ALG8, ALKBH5, ALKBH6, ALMS1, ALOX5AP, ALPK1, AMD1, AMIGO1, AMOT, AMT, AMZ2, ANAPC1, ANAPC10, ANAPC13, ANAPC16, ANAPC2, ANAPC4, ANAPC7, ANGEL1,
ANGPTL1, ANK1, ANK2, ANK3, ANKFY1, ANKIB1, ANKLE2, ANKRD10, ANKRD12, ANKRD13A, ANKRD13C, ANKRD16, ANKRD27, ANKRD28, ANKRD34C, ANKRD40, ANKRD44, ANKRD50, ANKRD52, ANKRD60, ANLN, ANO10, ANOS1-2, ANP32A, ANPEP,
ANXA1, ANXA4, ANXA6, ANXA7, ANXA8, AOC1, AOPEP, AP1B1, AP1G1, AP2A1, AP2B1, AP2M1, AP3S2, AP4E1, AP5Z1, APBB2, APCDD1L, APH1A, APMAP, APOA1, APOA4, APOD, APOE, APPBP2, AQP3,
AQP5, AR, ARAF, AREL1, ARF5, ARF6, ARFGEF1, ARFGEF2, ARFGEF3, ARFIP1, ARG2, ARHGAP12, ARHGAP21, ARHGAP24, ARHGAP28, ARHGAP29, ARHGAP31, ARHGAP32, ARHGAP36, ARHGAP42, ARHGAP6, ARHGEF12, ARHGEF17, ARHGEF2, ARHGEF25,
ARHGEF26, ARHGEF3, ARHGEF6, ARID1A, ARID4B, ARID5B, ARIH2, ARL1, ARL15, ARL2, ARL6IP1, ARL8B, ARMC1, ARMC9, ARMCX2, ARMCX3, ARMH3, ARNT, ARPC1A, ARPC1B, ARPC4, ARPC5, ARPC5L, ARPIN, ARRB1,
ARRB2, ARSA, ARSJ, ARSL, ASAH1, ASAP3, ASB1, ASB3, ASB6, ASB7, ASCC1, ASCC2, ASCC3, ASH2L, ASPDH, ASPH, ASPN, ASPNAT, ASXL2, ATAD1, ATAD2B, ATE1, ATF2, ATF3, ATF7,
ATG2B, ATG3, ATG5, ATG7, ATG9A, ATIC, ATL2, ATL3, ATN1, ATOSA, ATP10B, ATP11C, ATP13A3, ATP1A4, ATP1B1, ATP1B3, ATP23, ATP2A3, ATP2B1, ATP2C1, ATP5F1A, ATP5F1E, ATP5MC3, ATP5MF, ATP5PB,
ATP5PO, ATP6AP2, ATP6V0A2, ATP6V0C, ATP6V0D1, ATP6V1A, ATP6V1B2, ATP6V1C1, ATP6V1E1, ATP7A, ATP8A1, ATP8B1, ATP8B2, ATP9B, ATRAID, ATRN, ATRNL1, ATXN1L, ATXN3, ATXN7, AUH, AUP1, AURKA, AUTS2, AVEN,
AVPI1, AZI2, B3GALNT2, B4GALNT2, B4GALT5, BABAM1, BABAM2, BACC1, BACE1, BACE2, BACH2, BAG5, BAIAP2, BAIAP2L2, BANP, BASP1, BAZ1A, BAZ1B, BAZ2A, BBC3, BCAP31, BCAS1, BCAS3, BCAT1, BCAT2,
BCKDK, BCL11B, BCL2L1, BCL2L11, BCL2L13, BCL6, BCL9, BCL9L, BCLAF3, BCR, BDH2, BDP1, BECN1, BEND6, BFAR, BHLHE40, BHLHE41, BICC1, BICD2, BICRAL, BLNK, BLOC1S1, BLTP1, BLTP3A, BLTP3B,
BLZF1, BMP1, BMP2K, BMP3, BMP5, BMP7, BMS1, BNIP2, BOC, BOD1, BOD1L1, BOK, BPNT1, BRCA1, BRD10, BRD3, BRD4, BRI3BP, BRICD5, BRIX1, BRK1, BROX, BRPF1, BSCL2, BSDC1,
BTAF1, BTBD1, BTBD3, BTBD9, BTG1, BTG3, BTRC, BUB3, BUD13, BYSL, BZW1, C11orf52, C12orf4, C14H12orf43, C16orf72, C18orf25, C1orf198, C1orf210, C1orf74, C1QA, C1QC, C1QL4, C1QTNF1, C1QTNF2, C1QTNF7,
C2, C20orf194, C2CD5, C2orf76, C2orf88, C3, C5orf24, C6H19orf33, C6orf89, C7, C8orf37, C8orf82, C9orf72, CA11, CA12, CAB39, CAB39L, CABIN1, CABLES1, CACHD1, CACNA2D1, CACNB2, CACNG4, CACNG8, CADM1,
CADM2, CALCOCO1, CALCOCO2, CALCRL, CAMK1, CAMK1D, CAMK2D, CAMK2N1, CAMKK1, CAMKK2, CAMTA2, CAND1, CAPN15, CAPN5, CAPN6, CAPN7, CAPZA1, CAPZA2, CARD10, CARF, CARM1, CASC3, CASD1, CASK, CASP3,
CASTOR1, CAVIN2, CBFA2T2, CBL, CBX3, CBX5, CC2D2A, CCDC127, CCDC149, CCDC39, CCDC43, CCDC47, CCDC50, CCDC6, CCDC69, CCDC71L, CCDC82, CCDC88C, CCDC93, CCDC97, CCHCR1, CCL19, CCL21, CCL5, CCN1,
CCN2, CCN3, CCNC, CCNDBP1, CCNH, CCNK, CCNL2, CCNT1, CCPG1, CCRL2, CCSAP, CCT2, CCT3, CCT4, CCT5, CCT6A, CCT7, CCT8, CD1D, CD209, CD276, CD2AP, CD302, CD34, CD36,
CD3G, CD4, CD44, CD58, CD59, CD63, CD68, CD79A, CD83, CD84, CD86, CD99L2, CDAN1, CDC25B, CDC26, CDC27, CDC42BPA, CDC42SE1, CDC5L, CDC7, CDC73, CDCA7L, CDH11, CDH13, CDH2,
CDH22, CDK10, CDK12, CDK13, CDK14, CDK16, CDK18, CDK19, CDK20, CDK5RAP3, CDK6, CDK7, CDK8, CDK9, CDKL5, CDKN1B, CDKN2A, CDKN2B, CDS1, CDYL, CEBPD, CEBPG, CEBPZ, CELF2, CELSR1,
CENATAC, CENPI, CENPM, CEP164, CEP192, CEP295, CEP350, CEP85, CEP85L, CEP95, CERS2, CERS5, CERS6, CES3, CFAP65, CFAP97, CFH, CFL2, CGNL1, CGRRF1, CH25H, CHCHD2, CHCHD3, CHD2, CHD4,
CHD6, CHD8, CHGA, CHI3L1, CHIC1, CHIC2, CHMP2A, CHMP2B, CHMP3, CHMP4A, CHMP4B, CHMP5, CHN2, CHODL, CHORDC1, CHPT1, CHST10, CHST15, CHST2, CHST3, CHSY1, CHUK, CHURC1, CIAO1, CIAO2B,
CIC, CIDEB, CIITA, CILK1, CILP, CINP, CITED1, CITED2, CIZ1, CLASP2, CLCN3, CLDN1, CLDN11, CLDN4, CLDN5, CLEC14A, CLEC3B, CLIP1, CLK1, CLK2, CLMN, CLMP, CLN6, CLNS1A, CLPB,
CLPTM1, CLPX, CLSTN1, CLTC, CLU, CLUH, CMBL, CMIP, CMKLR1, CMKLR2, CMPK1, CNDP1, CNDP2, CNIH1, CNNM2, CNNM3, CNOT11, CNOT2, CNOT3, CNOT4, CNOT6L, CNOT7, CNOT8, CNOT9, CNPPD1,
CNRIP1, CNTF, CNTLN, CNTN4, CNTNAP5, COA4, COBLL1, COG1, COG4, COG5, COG6, COG7, COG8, COL11A2, COL12A1, COL18A1, COL21A1, COL22A1, COL2A1, COL4A1, COL4A2, COL4A6, COL6A5, COL8A1, COMMD1,
COMMD4, COMT, COPB2, COPG2, COPS2, COPS3, COPS4, COPS5, COPS7A, COPZ1, COQ10B, COQ2, COQ4, COQ5, COQ6, COQ9, CORO1C, CORO2B, CORO6, COX10, COX4I1, COX5A, COX5B, COX6B1, COX7A1,
COX7A2L, COX7C, CP, CPD, CPE, CPEB2, CPEB3, CPEB4, CPLANE1, CPLX1, CPNE1, CPNE3, CPPED1, CPSF3, CPSF6, CPT1B, CPXM1, CPXM2, CRACD, CRAMP1, CRAT, CRB2, CRBN, CREB1, CREB3L2,
CREBBP, CREBRF, CREBZF, CREG1, CREM, CRHR1, CRISPLD2, CRKL, CRYAB, CRYBB3, CRYZL1, CSDC2, CSF1, CSF2RB, CSF3R, CSGALNACT2, CSMD1, CSNK2A2, CSPG4, CSRNP3, CSRP2, CSTF1, CSTF2T, CSTF3, CTDNEP1,
CTDSP2, CTF1, CTIF, CTNS, CTPS2, CTRB2, CTRC, CTSA, CTSC, CTSO, CTSS, CTSV, CTSZ, CTTNBP2NL, CUEDC2, CUL3, CUTA, CUX1, CUX2, CWC25, CWF19L1, CWF19L2, CXADR, CXCL16, CYB561,
CYB5A, CYB5R3, CYBB, CYC1, CYGB, CYP21A1, CYP2A19, CYP2D6, CYP2J34, CYP3A22, CYP4B1, CYP4V2, CYP7B1, CYRIA, CYSRT1, CYTH1, CYTH2, CYTH4, CZIB, DAAM1, DAB1, DAB2IP, DACT1, DACT2, DAG1,
DAGLA, DAPL1, DBT, DCAF1, DCAF17, DCAF6, DCAF8, DCHS1, DCT, DCTD, DCTN1, DCTN2, DCTN5, DCTPP1, DCUN1D3, DCUN1D5, DDHD1, DDHD2, DDIT3, DDX1, DDX10, DDX18, DDX21, DDX28, DDX3X,
DDX50, DDX54, DECR1, DEDD, DEF8, DEK, DELE1, DENND10, DENND1A, DENND1B, DENND2D, DENND4A, DENND4C, DENND5A, DENND6A, DEPDC5, DERL1, DERL3, DESI1, DESI2, DGCR2, DGCR8, DGKA, DGKD, DGKH,
DGKQ, DGUOK, DHDDS, DHRS7, DHX15, DHX16, DHX32, DHX35, DHX37, DHX57, DIABLO, DIAPH3, DICER1, DIPK1A, DISP1, DIXDC1, DKC1, DKK2, DLAT, DLC1, DLG1, DLGAP2, DLGAP4, DLK2, DLL1,
DMPK, DMTF1, DMXL2, DNAJA1, DNAJA2, DNAJA4, DNAJB11, DNAJB2, DNAJB4, DNAJB9, DNAJC1, DNAJC10, DNAJC13, DNAJC14, DNAJC3, DNAJC8, DNASE1L1, DNHD1, DNM3, DNMBP, DNTTIP2, DOC2A, DOCK1, DOCK7, DOCK8,
DOCK9, DOK1, DONSON, DOP1A, DPAGT1, DPCD, DPEP1, DPP4, DPP6, DPP7, DPP8, DPP9, DPY19L3, DPYD, DR1, DRAM2, DRG1, DROSHA, DSG2, DSP, DSPP, DST, DTD1, DTNB, DTWD1,
DUOX1, DUOX2, DUSP11, DUSP12, DUSP16, DUSP18, DUSP3, DUSP5, DXO, DYNC1LI2, DYNC2H1, DYNLL1, DYNLT1, DYNLT3, DYRK1B, DYRK2, DYRK3, DYSF, E2F4, EAPP, EBAG9, EBF3, ECE1, ECH1, ECHDC1,
ECHDC2, ECI2, EDC3, EDC4, EDEM3, EDF1, EDNRA, EDNRB, EDRF1, EEF1AKMT3, EEF1D, EEF2, EEFSEC, EFCAB14, EFHD1, EFL1, EFNA1, EFR3A, EFTUD2, EGFL8, EGLN1, EGLN3, EHBP1, EHD1, EHHADH,
EHMT2, EIF1AD, EIF1AY, EIF2B1, EIF2B5, EIF2S1, EIF3A, EIF3D, EIF3E, EIF3I, EIF3J, EIF4A3, EIF4E, EIF4E3, EIF4EBP1, EIF5B, ELAPOR1, ELF1, ELF2, ELF3, ELF4, ELL, ELMO2, ELOA, ELOB,
ELOVL1, ELP2, ELP3, EMC1, EMC10, EMC3, EMC4, EMCN, EMG1, EMILIN2, EML4, EMSY, EMX2, EN2, ENDOD1, ENG, ENHO, ENOPH1, ENPP2, ENPP4, ENPP5, ENTPD4, ENTPD5, ENTPD6, ENTPD7,
ENTREP1, ENTREP3, EP300, EP400, EPAS1, EPB41, EPB41L4B, EPC1, EPC2, EPDR1, EPG5, EPHA5, EPHA7, EPHB2, EPHB3, EPHX1, EPHX2, EPS15, EPS8, ERAL1, ERBB4, ERC1, ERCC6L2, ERFE, ERG,
ERGIC1, ERGIC3, ERH, ERI3, ERLEC1, ERLIN2, ERMAP, ERMP1, ERO1A, ERP29, ESF1, ESS2, ESYT1, ESYT2, ETFA, ETFB, ETFDH, ETS1, ETS2, EWSR1, EXOC5, EXOC6B, EXOC7, EXOSC10, EXOSC4,
EXOSC6, EXOSC8, EXOSC9, EXT1, EXTL3, EYA1, EYA3, EZH1, EZR, F10, F11R, F1RHI4_PIG, F1RIK6_PIG, F1RJS7_PIG, F1RNZ2_PIG, F1RW79_PIG, F1RWE6_PIG, F1RXG7_PIG, F1RXJ8_PIG, F1RYH2_PIG, F1S0K0_PIG, F1S4M2_PIG, F1S7L1_PIG, F1SCQ0_PIG, F1SDC8_PIG,
F1STV2_PIG, F8, F8A1, FADS6, FAF1, FAIM2, FAM102A, FAM114A1, FAM120A, FAM120C, FAM135A, FAM13A, FAM13C, FAM149A, FAM168A, FAM171A1, FAM174B, FAM177B, FAM178B, FAM204A, FAM20B, FAM3C, FAM53B, FAM76A, FAM8A1,
FANK1, FAP, FAR1, FARP1, FARSB, FAT3, FAXC, FBH1, FBLN2, FBLN5, FBP1, FBRSL1, FBXL19, FBXL3, FBXL4, FBXL5, FBXO11, FBXO28, FBXO30, FBXO33, FBXO42, FBXO6, FBXO8, FBXW11, FBXW4,
FBXW5, FCER1G, FCF1, FCGR2B, FCHO2, FCHSD2, FCN1, FCN2, FDFT1, FEN1, FEZ2, FGD1, FGD3, FGD4, FGD6, FGFR1, FGFR1OP2, FH, FHL2, FHL3, FHOD3, FICD, FIGLA, FILIP1, FILIP1L,
FIP1L1, FIS1, FITM2, FKBP14, FKBP15, FKBP4, FLNB, FLRT2, FLRT3, FLT1, FMNL2, FMR1, FNBP1L, FNDC3A, FOLR2, FOXA1, FOXE3, FOXJ1, FOXJ3, FOXN2, FOXN4, FOXO1, FOXO4, FOXP3, FOXP4,
FOXQ1, FPGS, FRAS1, FRMD4A, FRRS1, FUCA1, FUCA2, FUNDC2, FURIN, FUS, FUT8, FXR1, FXYD3, FXYD4, FXYD6, FYRD1, FYTTD1, FZD4, FZD5, FZD7, GAA, GAB2, GABBR1, GADD45B, GAK,
GAL3ST1, GALK2, GALM, GALNS, GALNT1, GALNT10, GALNT11, GALNT2, GALNT7, GALR3, GALT, GAMT, GAN, GAP43, GAPVD1, GARIN5A, GARRE1, GARS1, GART, GAS2L3, GAS7, GATA3, GATA5, GATA6, GATAD2B,
GBA1, GBA2, GBF1, GCN1, GDAP1L1, GDAP2, GDI2, GEM, GEMIN5, GFAP, GFPT1, GFRA1, GFUS, GGA1, GGCX, GGT7, GGTA1, GHITM, GHRHR, GID8, GIGYF1, GINM1, GIT1, GIT2, GLB1L,
GLCCI1, GLCE, GLI1, GLI2, GLIPR1, GLIPR2, GLIS2, GLO1, GLRX5, GLS, GLT8D2, GLUD1, GLYCTK, GLYR1, GM2A, GMFB, GMPPA, GNA12, GNA14, GNAI1, GNAI3, GNAZ, GNB2, GNB5, GNG10,
GNG2, GNL1, GNL2, GNL3L, GNPTAB, GNPTG, GOLGA1, GOLGA3, GOLGA4, GOLIM4, GOLM1, GOLM2, GOLPH3L, GORASP1, GORASP2, GOSR2, GOT1, GP1BB, GPAA1, GPAM, GPANK1, GPATCH2L, GPBP1, GPBP1L1, GPC1,
GPC3, GPC6, GPCPD1, GPER1, GPHN, GPR107, GPR137B, GPR155, GPR180, GPRC5B, GPRIN1, GPS2, GPT2, GPX2, GPX4, GPX7, GPX8, GRAMD1A, GRB14, GRB2, GRIA3, GRIFIN, GRIN2C, GRIPAP1, GRK3,
GRSF1, GSG1L, GSK3A, GSPT1, GSR, GSTM3, GTF2A1, GTF2B, GTF2E2, GTF2I, GTF2IRD1, GTF3C4, GTF3C5, GTPBP1, GTPBP10, GTPBP4, GUCA2B, GUCD1, GUCY1A1, GUCY1B1, GXYLT2, GYPC, GYS1, GZMB, H1-3,
H2AC12, H2AC20, H2AC21, H2AW, H2AZ1, HABP4, HACE1, HADH, HADHA, HADHB, HAMP, HAND2, HAS1, HAUS6, HBB, HBS1L, HCCS, HCFC1R1, HCFC2, HCN3, HDAC1, HDAC2, HDAC4, HDAC5, HDAC6,
HDAC7, HDAC9, HDDC3, HDGF, HDGFL3, HDHD2, HEATR1, HEATR5A, HEATR5B, HEBP1, HEBP2, HECTD1, HELZ, HERC1, HERC2, HERC4, HES7, HEXA, HEXD, HEYL, HGF, HGSNAT, HHAT, HHIP, HIBADH,
HIC2, HIF1AN, HIGD2A, HINT1, HIP1, HIP1R, HIPK4, HIRA, HIVEP2, HLCS, HLF, HM13, HMG20A, HMGB1, HMGCS1, HMGXB4, HMOX1, HMX3, HNF1B, HNF4A, HNRNPA2B1, HNRNPAB, HNRNPC, HNRNPD, HNRNPDL,
HNRNPH3, HOPX, HOXA10, HOXA13, HOXA2, HOXA9, HOXD10, HOXD13, HP1BP3, HPGD, HPS3, HPSE, HR, HRH4, HS1BP3, HS2ST1, HS6ST1, HS6ST2, HSD11B2, HSD17B10, HSD17B12, HSD17B2, HSD17B4, HSDL2, HSF2BP,
HSF4, HSPA12A, HSPB8, HSPE1, HSPH1, HTRA3, HUS1, HVCN1, HYCC1, HYCC2, HYI, I3L9Z6_PIG, I3LAX9_PIG, I3LKY7_PIG, I3LLG5_PIG, I3LM43_PIG, IAH1, IARS1, IARS2, IBTK, IDE, IDH3A, IDH3B, IDH3G, IFI30,
IFNGR1, IFRD1, IFT172, IFT43, IFT46, IFT52, IGF2R, IGFBP4, IGFBP6, IGSF10, IGSF3, IKBIP, IKBKE, IKZF2, IKZF3, IKZF4, IKZF5, IL13RA1, IL17B, IL17D, IL17F, IL17RA, IL17RD, IL1R1, IL33R,
IL4R, ILDR1, IMMT, ING2, ING4, INHA, INO80, INPP4A, INPP4B, INPP5A, INPP5B, INPP5J, INPP5K, INPPL1, INTS12, INTS14, INTS3, INTS6, INTS9, INVS, IP6K1, IPO11, IPO13, IPO8, IPO9,
IQCE, IQSEC1, IRAK1, IRAK3, IRAK4, IREB2, IRF2, IRF3, IRS1, ISG12(A), ISG15, ISLR, IST1, ITGA10, ITGA11, ITGA2, ITGA3, ITGA6, ITGA8, ITGA9, ITGAV, ITGB1, ITGB1BP1, ITGB1BP2, ITGB2,
ITGB3, ITGB5, ITGB6, ITGBL1, ITPK1, ITPR2, ITPRIP, ITSN1, ITSN2, IVD, IVL, IVNS1ABP, IYD, JADE2, JADE3, JAG1, JAM2, JAM3, JCAD, JMJD8, JPT2, JTB, K7GKB8_PIG, K7GNK3_PIG, K7GSB8_PIG,
KALRN, KANK1, KANSL1, KANSL2, KANSL3, KAT14, KAT6A, KAT6B, KAT7, KATNA1, KATNAL1, KCMF1, KCNC2, KCNE5, KCNG1, KCNIP2, KCNJ3, KCNK1, KCNN3, KCNN4, KCNQ4, KCNQ5, KCTD10, KCTD17, KCTD2,
KCTD20, KCTD3, KCTD5, KCTD9, KDELR1, KDELR3, KDM1A, KDM2A, KDM4A, KDM4C, KDM5A, KDM5B, KDM5C, KDM6A, KDM7A, KDR, KERA, KHDC4, KIAA0408, KIAA0930, KIAA1549, KIAA1671, KIF13B, KIF16B, KIF1B,
KIF21B, KIF2A, KIF3C, KIF7, KIFAP3, KITLG, KIZ, KLF12, KLF13, KLF3, KLF4, KLF6, KLF8, KLF9, KLHDC10, KLHDC3, KLHL18, KLHL22, KLHL28, KLHL42, KLHL5, KLHL9, KMT2C, KMT2D, KPNA3,
KPNB1, KPTN, KRAS, KREMEN1, KRT15, KRT18, KRT8, KRTCAP3, KTN1, KYAT3, KYNU, LACC1, LAMB2, LAMTOR1, LAMTOR3, LAMTOR4, LAMTOR5, LANCL2, LAPTM4B, LARP4, LARP4B, LAS1L, LATS1, LCAT, LCN2,
LDAH, LDB1, LDB2, LDB3, LDLRAP1, LEMD3, LEPROT, LGALS1, LGALS3, LGALS7, LGALS9, LHB-2, LHFPL1, LHFPL4, LHPP, LIAS, LIFR, LIG3, LIMCH1, LIMD1, LIMK2, LIMS1, LIN7C, LIPA, LMAN1,
LMBR1, LMBRD2, LMF1, LMF2, LMNA, LMO3, LMO4-2, LOC100124654, LOC100152536, LOC100152566, LOC100152710, LOC100152940, LOC100153205, LOC100153340, LOC100153366, LOC100153468, LOC100153598, LOC100154042, LOC100154128, LOC100154182, LOC100154323, LOC100154757, LOC100154979, LOC100155572, LOC100156664,
LOC100157018, LOC100157785, LOC100157955, LOC100158011, LOC100510975, LOC100511937, LOC100512195, LOC100512210, LOC100513346, LOC100513517, LOC100513868, LOC100513889, LOC100514282, LOC100514909, LOC100515348, LOC100515534, LOC100515643, LOC100515837, LOC100518170, LOC100519473, LOC100520042, LOC100520329, LOC100521562, LOC100521688, LOC100522225,
LOC100522569, LOC100522887, LOC100523244, LOC100524144, LOC100524431, LOC100524508, LOC100524855, LOC100525350, LOC100620521, LOC100622590, LOC100622780, LOC100623255, LOC100623999, LOC100624131, LOC100624149, LOC100624152, LOC100624329, LOC100627167, LOC100736566, LOC100736710, LOC100737265, LOC100738642, LOC102158693, LOC102159861, LOC102162486,
LOC102164547, LOC102165849, LOC102166678, LOC102167001, LOC106504189, LOC110255326, LOC110257159, LOC110257935, LOC110258131, LOC110258620, LOC110258642, LOC110259080, LOC110259162, LONP2, LONRF3, LOX, LOXL2, LPAR1, LPAR4, LPGAT1, LPIN3, LRATD2, LRBA, LRCH1, LRCH2,
LRCH3, LRCH4, LRIG1, LRIG2, LRIG3, LRP10, LRP6, LRPAP1, LRPPRC, LRRC20, LRRC27, LRRC3C, LRRC40, LRRC41, LRRC45, LRRC47, LRRC58, LRRC73, LRRC8A, LRRFIP1, LRRIQ4, LRRK2, LRRN4, LRTM2, LSAMP,
LSG1, LSM1, LSM2, LSM6, LSMEM2, LTA, LTN1, LUC7L3, LUZP1, LXN, LYPLA1, LYST, LYVE1, LYZL6, LZTFL1, LZTS1, LZTS2, M6PR, MAD2L1BP, MADCAM1, MADD, MAGEB18, MAGI3, MAGT1, MAK16,
MAL, MALT1, MAML2, MAML3, MAMLD1, MAN2A2, MANBAL, MANEA, MAP1A, MAP1LC3B, MAP2, MAP2K4, MAP3K1, MAP3K2, MAP3K20, MAP3K3, MAP3K7, MAP3K9, MAP4K4, MAP7D1, MAPK10, MAPK14, MAPK1IP1L, MAPK4, MAPK6,
MAPK8, MAPKAPK2, MAPKAPK3, MAPKAPK5, MAPKBP1, MARCHF5, MARCHF6, MARCKS, MARF1, MARK1, MARK4, MARVELD3, MAST4, MATN2, MATN4, MAVS, MAZ, MBD2, MBD5, MBD6, MBIP, MBNL2, MBOAT2, MBP, MBTD1,
MBTPS1, MBTPS2, MCAM, MCAT, MCCC2, MCFD2, MCL1, MCM2, MCMBP, MCOLN2, MCU, MDM2, MDM4, MDN1, MECOM, MECP2, MED1, MED12, MED12L, MED14, MED15, MED23, MED9, MEDAG, MEGF6,
MEGF9, MEIS2, MEOX2, MESD, MESP2, MET, METAP1, METAP2, METTL16, METTL3, METTL9, MEX3A, MFAP2, MFAP5, MFGE8, MFNG, MFSD11, MFSD6, MGAT4A, MGAT5, MGMT, MGST3, MIA3, MICAL2, MICU1,
MID2, MIEF1, MIEN1, MIER3, MIF4GD, MIMS2, MINDY1, MINK1, MINPP1, MIOS, MIR105-1, MIR107, MIR1224, MIR130B, MIR133B, MIR1343, MIR149, MIR181A-1, MIR181B-2, MIR182, MIR185, MIR192, MIR195, MIR210, MIR212,
MIR214, MIR23A, MIR23B, MIR27A, MIR30D, MIR320, MIR324, MIR326, MIR338, MIR342, MIR383, MIR503, MIR7-2, MIR874, MIR935, MIR95, MIRLET7A-1, MITF, MKKS, MKNK1, MLF2, MLLT10, MLLT3, MLXIP, MMP1,
MMP13, MMP14, MMP15, MMP16, MMP23, MMS19, MMUT, MNAT1, MOB1B, MON2, MORC2, MORF4L2, MORN4, MOSPD1, MOSPD2, MOSPD3, MPC2, MPDZ, MPHOSPH9, MPP7, MPPE1, MPPED2, MPZL3, MRAS, MRC1

Term: urinary bladder
A membranous sac in many vertebrates that serves for the temporary retention of urine and discharges by the urethra.
Identifier: BTO:0001418
Parent terms: is a bladder; part of urinary tract; part of urinary system
